# REACTOME_DS_GAG_BIOSYNTHESIS

Organism: Homo sapiens
Source: MSigDB 2026.2.Hs, Reactome pathways

DS-GAG biosynthesis

Members (12):
- CHST15 (carbohydrate sulfotransferase 15)
- BGN (biglycan)
- CSPG4 (chondroitin sulfate proteoglycan 4)
- VCAN (versican)
- UST (uronyl 2-sulfotransferase)
- DCN (decorin)
- DSE (dermatan sulfate epimerase)
- DSEL (dermatan sulfate epimerase like)
- BCAN (brevican)
- CHST14 (carbohydrate sulfotransferase 14)
- CSPG5 (chondroitin sulfate proteoglycan 5)
- NCAN (neurocan)

Exact source: R-HSA-2022923
